microRNA set: negative regulation of fat cell differentiation (GO:0045599)
Species: Homo sapiens
Database: miEAA, GO Annotations mature

microRNAs (7):
hsa-miR-103a-3p hsa-miR-107 hsa-miR-138-5p hsa-miR-27a-3p hsa-miR-27b-3p hsa-miR-483-3p hsa-miR-548d-5p
